# nucleotidyltransferase activity

Organism: Dictyostelium discoideum
Source: Gene Ontology annotations
Aspect: molecular function
Evidence codes: IBA biological aspect of ancestor; IEA electronic annotation

Catalysis of the transfer of a nucleotidyl group from one compound (donor) to another (acceptor).

Genes annotated directly (1):
- mocs3 (molybdenum cofactor synthesis 3): enables, IBA; IEA

Genes annotated directly: enables, IEA (110):
DDB_G0270852, DDB_G0268580, DDB_G0280031, DDB_G0270860, DDB_G0293490, DDB_G0281535, DDB_G0276981, DDB_G0271378, DDB_G0267326, ctu2, ctu1, DDB_G0279055, DDB_G0285835, DDB_G0294180, DDB_G0270770, DDB_G0291884, DDB_G0274837, DDB_G0286823, DDB_G0279389, DDB_G0294346, DDB_G0282753, DDB_G0268340, DDB_G0270886, DDB_G0276197, DDB_G0267342,
DDB_G0293918, DDB_G0273761, DDB_G0293504, DDB_G0285305, DDB_G0285325, DDB_G0294320, DDB_G0270954, DDB_G0291620, DDB_G0285317, DDB_G0291964, DDB_G0294236, DDB_G0276171, DDB_G0267210, DDB_G0275221, DDB_G0291223, DDB_G0274753, DDB_G0285089, DDB_G0292796, DDB_G0267356, DDB_G0276983, DDB_G0293152, DDB_G0268524, DDB_G0281941, papA, DDB_G0267366,
DDB_G0280521, DDB_G0292372, DDB_G0277711, DDB_G0293964, DDB_G0279691, DDB_G0270950, DDB_G0270458, DDB_G0281491, DDB_G0292452, DDB_G0267212, DDB_G0293630, DDB_G0292260, DDB_G0272290, DDB_G0279127, DDB_G0282797, DDB_G0269098, DDB_G0276313, DDB_G0293764, DDB_G0268508, DDB_G0267362, DDB_G0280011, DDB_G0270792, DDB_G0268944, DDB_G0285841, DDB_G0271018,
DDB_G0272400, DDB_G0289107, DDB_G0281455, DDB_G0273345, DDB_G0291029, DDB_G0286547, DDB_G0271452, DDB_G0291878, polB, DDB_G0292060, DDB_G0277365, DDB_G0273327, DDB_G0270464, DDB_G0293818, DDB_G0276387, DDB_G0268608, DDB_G0267338, DDB_G0275943, DDB_G0267780, DDB_G0267304, DDB_G0277521, DDB_G0291940, DDB_G0270650, DDB_G0278955, DDB_G0269036,
DDB_G0267240, DDB_G0294338, DDB_G0269266, DDB_G0273879, DDB_G0289805, DDB_G0293350, DDB_G0291958, DDB_G0292338, DDB_G0269056, DDB_G0281297

Further genes annotated to more specific terms (80):
- rpb10 (RNA polymerase I core subunit)
- rrpB (RNA-directed RNA polymerase)
- DDB_G0274847 (hypothetical protein)
- DDB_G0287447 (DNA polymerase III, epsilon subunit)
- rpc2 (RNA polymerase III, second largest subunit)
- rpc11 (RNA polymerase III subunit)
- DDB_G0270172 (hypothetical protein)
- DDB_G0293404 (hypothetical protein)
- rpa49 (hypothetical protein)
- thg1 (tRNA-histidine guanylyltransferase 1)
- DDB_G0290229 (cholinephosphate cytidylyltransferase)
- DDB_G0294609 (hypothetical protein)
- rpb8 (RNA polymerase I core subunit)
- DDB_G0279299 (hypothetical protein)
- gphn (hypothetical protein)
- rpc19 (hypothetical protein)
- rrpC (RNA-directed RNA polymerase)
- DDB_G0269718 (hypothetical protein)
- rpa2 (RNA polymerase I, second largest subunit)
- rpa5 (RNA polymerase I subunit)
- rpb3 (RNA polymerase II core subunit)
- rpb9 (RNA polymerase II core subunit)
- uppA (UDP-glucose pyrophosphorylase)
- DDB_G0278425 (hypothetical protein)
- rpc5 (RNA polymerase III subunit)
- DDB_G0269072 (hypothetical protein)
- rpb11 (RNA polymerase II core subunit)
- rpc4 (RNA polymerase III subunit)
- DDB_G0283145 (hypothetical protein)
- polA1 (DNA polymerase alpha catalytic subunit)
- DDB_G0282955 (hypothetical protein)
- uap1 (UDP-N-acetylgalactosamine pyrophosphorylase)
- DDB_G0287149 (UMUC-like DNA-repair protein)
- rpa1 (RNA polymerase I, largest subunit)
- rpc1 (RNA polymerase III, largest subunit)
- DDB_G0271962 (hypothetical protein)
- rpc25-2 (RNA polymerase III subunit)
- rpb2 (RNA polymerase II core subunit)
- rpa43 (RNA polymerase I subunit)
- DDB_G0285853 (DNA polymerase alpha primase subunit)
- polA (3'-5' exonuclease domain-containing protein)
- DDB_G0275625 (hypothetical protein)
- polD1 (DNA polymerase delta catalytic subunit)
- nola4 (DKCLD domain-containing protein)
- rpb4 (DNA-directed RNA polymerase II subunit 4)
- DDB_G0279743 (hypothetical protein)
- DDB_G0289199 (hypothetical protein)
- DDB_G0288209 (T7-like mitochondrial DNA helicase)
- rrpA (RNA-directed RNA polymerase)
- rpc34 (RNA polymerase III subunit)
- DDB_G0282525 (hypothetical protein)
- rpb5 (RNA polymerase I core subunit)
- polZ (DNA polymerase zeta catalytic subunit)
- DDB_G0283453 (hypothetical protein)
- polD2 (DNA polymerase delta subunit 2)
- DDB_G0283189 (hypothetical protein)
- fpgt (fucose-1-phosphate guanylyltransferase)
- mpgA (GTP:alpha-D-mannose-1-phosphate guanylyltransferase)
- DDB_G0277055 (hypothetical protein)
- DDB_G0295737 (PAP/25A-associated domain-containing protein)
- rpmA (DNA-dependent RNA polymerase)
- rpb6 (RNA polymerase I core subunit)
- rpa12 (RNA polymerase I subunit)
- ugpB (UDP-glucose pyrophosphorylase 2)
- DDB_G0289191 (hypothetical protein)
- rpb1 (RNA polymerase II core subunit)
- rpc25-1 (RNA polymerase III subunit)
- rpc9 (RNA polymerase III subunit)
- cdsA (CDP-diacylglycerol synthase)
- DDB_G0282679 (hypothetical protein)
- rpb12 (RNA polymerase I core subunit)
- DDB_G0277049 (mitochondrial matrix Mmp37 family protein)
- pctA (cytidylyltransferase domain-containing protein)
- DDB_G0281431 (hypothetical protein)
- rpb7 (DNA-directed RNA polymerase II subunit 7)
- DDB_G0269484 (hypothetical protein)
- DDB_G0288757 (nicotinamide-nucleotide adenylyltransferase)
- mpgB (GTP:alpha-D-mannose-1-phosphate guanylyltransferase)
- DDB_G0286085 (hypothetical protein)
- DDB_G0276203 (hypothetical protein)

Identifier: GO:0016779
Parent terms: is a transferase activity, transferring phosphorus-containing groups
Child terms with annotated genes: DNA polymerase activity (115); diguanylate cyclase activity (1); L-threonylcarbamoyladenylate synthase activity (1); adenylyltransferase activity (18); cytidylyltransferase activity (6); guanylyltransferase activity (9); uridylyltransferase activity (7); RNA polymerase activity (35)
